# embryonic organ development

Organism: Xenopus laevis
Source: Gene Ontology annotations
Aspect: biological process
Evidence codes: ISS sequence or structural similarity

Development, taking place during the embryonic phase, of a tissue or tissues that work together to perform a specific function or functions. Development pertains to the process whose specific outcome is the progression of a structure over time, from its formation to the mature structure. Organs are commonly observed as visibly distinct structures, but may also exist as loosely associated clusters of cells that work together to perform a specific function or functions.

Genes annotated directly (1):
- dstyk.S (dual serine/threonine and tyrosine protein kinase S homeolog): acts upstream of or within, ISS

Further genes annotated to more specific terms (38):
- hhex.L (hematopoietically expressed homeobox L homeolog)
- six1.L (SIX homeobox 1 L homeolog)
- nipbl.S (NIPBL, cohesin loading factor S homeolog)
- lrig3.S (leucine-rich repeats and immunoglobulin like domains 3 S homeolog)
- tcf21.L (transcription factor 21 L homeolog)
- ctnnb1.L (catenin beta 1 L homeolog)
- edil3.L (EGF like repeats and discoidin domains 3 L homeolog)
- slc44a4.L (solute carrier family 44 member 4 L homeolog)
- nav2.L (neuron navigator 2 L homeolog)
- tbc1d23.S (TBC1 domain family member 23 S homeolog)
- nipbl.L (NIPBL, cohesin loading factor L homeolog)
- phactr4.S (phosphatase and actin regulator 4 S homeolog)
- not.S (notochord homeobox S homeolog)
- otx2.S (orthodenticle homeobox 2 S homeolog)
- sobp.L (sine oculis binding protein homolog L homeolog)
- irx1.L (iroquois homeobox 1 L homeolog)
- wnt11b.L (wingless-type MMTV integration site family, member 11B L homeolog)
- id2.S (inhibitor of DNA binding 2 S homeolog)
- setdb2.S (SET domain bifurcated 2 S homeolog)
- nap1l1.L (nucleosome assembly protein 1 like 1 L homeolog)
- sox9.S (SRY-box 9 S homeolog)
- sox9.L (SRY-box 9 L homeolog)
- not.L (notochord homeobox L homeolog)
- foxn4.S (forkhead box N4 S homeolog)
- foxf1.L (forkhead box F1 L homeolog)
- wnt6.S (Wnt family member 6 S homeolog)
- fgf9.S (fibroblast growth factor 9 S homeolog)
- ern1.L (endoplasmic reticulum to nucleus signaling 1 L homeolog)
- rbpms2.S (RNA binding protein with multiple splicing 2 S homeolog)
- id2.L (inhibitor of DNA binding 2 L homeolog)
- sfrp5.L (secreted frizzled-related protein 5 L homeolog)
- phactr4.L (phosphatase and actin regulator 4 L homeolog)
- irx5.L (iroquois homeobox 5 L homeolog)
- foxf1.S (forkhead box F1 S homeolog)
- qki.S (QKI, KH domain containing, RNA binding S homeolog)
- nap1l1.S (nucleosome assembly protein 1 like 1 S homeolog)
- smarca5.S (SNF2 related chromatin remodeling ATPase 5 S homeolog)
- lhx1.L (LIM homeobox 1 L homeolog)

Identifier: GO:0048568
Synonyms: embryonic organogenesis
Parent terms: is a animal organ development; part of embryo development
Child terms with annotated genes: notochord development (5); embryonic camera-type eye development (5); embryonic heart tube development (4); embryonic hemopoiesis (3); embryonic organ morphogenesis (29); embryonic digestive tract development (11); embryonic brain development (2)
